magnesium ion transmembrane transport
Mus musculus, Gene Ontology annotations

The directed movement of magnesium ion across a membrane.

Identifier: GO:1903830
Parent terms: is a magnesium ion transport; is a monoatomic cation transmembrane transport
Child terms with annotated genes: mitochondrial magnesium ion transmembrane transport (2); magnesium ion transport from cytosol to endoplasmic reticulum (1)
Aspect: biological process
Evidence codes: IBA biological aspect of ancestor; IDA direct assay; IEA electronic annotation; ISO sequence orthology

Genes annotated directly (5):
- Magt1 (magnesium transporter 1): involved in, IBA
- Trpm7 (transient receptor potential cation channel, subfamily M, member 7): involved in, IDA PMID:11385574
- Tusc3 (tumor suppressor candidate 3): involved in, IBA
- Slc41a1 (solute carrier family 41, member 1): involved in, IDA PMID:15713785; IEA; ISO
- Trpm6 (transient receptor potential cation channel, subfamily M, member 6): involved in, IEA; ISO

Genes annotated directly: involved in, IEA (12):
Cnnm2, Cnnm4, Mmgt1, Mmgt2, Nipa1, Nipa2, Nipal1, Nipal2, Nipal3, Nipal4, Slc11a1, Zdhhc13

Further genes annotated to more specific terms (3):
Mrs2, Tmem94, Slc41a3
